Organism: Mus musculus
Source: miEAA, GO Annotations indirect mature

microRNAs (48):
mmu-let-7b-5p, mmu-miR-1187, mmu-miR-1192, mmu-miR-1198-5p, mmu-miR-124-3p, mmu-miR-149-5p, mmu-miR-155-5p, mmu-miR-15a-5p, mmu-miR-17-5p, mmu-miR-181a-5p, mmu-miR-205-5p, mmu-miR-206-3p, mmu-miR-24-3p, mmu-miR-26a-5p, mmu-miR-291a-3p, mmu-miR-294-5p, mmu-miR-295-5p, mmu-miR-297a-5p, mmu-miR-297b-5p, mmu-miR-297c-5p, mmu-miR-29a-3p, mmu-miR-29b-3p, mmu-miR-301b-3p, mmu-miR-3059-5p, mmu-miR-3065-5p,
mmu-miR-30e-5p, mmu-miR-340-5p, mmu-miR-344d-3p, mmu-miR-344e-3p, mmu-miR-34b-5p, mmu-miR-362-5p, mmu-miR-410-3p, mmu-miR-425-5p, mmu-miR-466a-5p, mmu-miR-466d-5p, mmu-miR-466e-5p, mmu-miR-466f-3p, mmu-miR-466i-5p, mmu-miR-466k, mmu-miR-466l-3p, mmu-miR-466l-5p, mmu-miR-466p-5p, mmu-miR-467f, mmu-miR-495-3p, mmu-miR-511-3p, mmu-miR-669f-3p, mmu-miR-7a-5p, mmu-miR-9-5p

microRNA set: olfactory bulb development (GO:0021772)
